SLC13A4 (Homo sapiens): relations recorded in MSigDB transcription factor motif sets

SLC13A4 has its expression controlled by CRX; OR5I1; PITX2; SP1.